Gm15605
Mus musculus, miEAA, NPInter mature

microRNAs (20):
mmu-miR-30b-5p mmu-miR-294-3p mmu-miR-882 mmu-miR-187-3p mmu-miR-295-3p mmu-miR-185-5p mmu-miR-103-3p mmu-miR-107-3p mmu-miR-452-3p mmu-miR-302d-3p mmu-miR-30c-5p mmu-miR-6539 mmu-miR-5127 mmu-miR-532-5p mmu-miR-29b-3p mmu-miR-291a-3p mmu-miR-370-3p mmu-miR-381-3p mmu-miR-302b-3p mmu-miR-29c-3p
